phallapodeme
Drosophila melanogaster, FlyBase phenotype annotations (phenotypic class, or the anatomical structure affected)

Long, slender apodeme extending from the base of the phallus into the body.

Identifier: FBbt:00003524
Synonyms: aedeagal apodeme; basal apodeme of penis; penis apodeme
Parent terms: is a adult apodeme; is a abdominal apodeme; part of phallic sclerite

Genes whose perturbation gives this phenotype (3):
- Btk (Bruton tyrosine kinase): Btk<fic-P> PMID:16023106; Btk<fic-P> (ectopic) PMID:10330180
- en (engrailed): en<αTub84B.PZ> PMID:9799432
- hh (hedgehog): hh<lacZ> PMID:9799432; hh<4> PMID:9799432
